Organism: Xenopus tropicalis
Source: Gene Ontology annotations
Aspect: molecular function
Evidence codes: IBA biological aspect of ancestor; IEA electronic annotation

Genes annotated directly (2):
- ptch1 (patched 1): enables, IEA; IBA
- ptch2 (patched 2): enables, IEA; IBA

GO term: hedgehog receptor activity
Combining with a member of the hedgehog protein family and transmitting the signal across the membrane to initiate a change in cell activity.
Identifier: GO:0008158
Synonyms: patched activity
Parent terms: is a transmembrane signaling receptor activity
